Organism: Caenorhabditis briggsae
Source: WormBase anatomy annotations

Genes expressed here (1):
- Cbr-catp-1 (Protein CBR-CATP-1): WBPaper00029059

Structure: hyp10
Tail ventral hypodermis
Identifier: WBbt:0004378
Parent terms: is a hypodermal cell; is a syncytium; part of tail hypodermis
